Elevated urinary 5-hydroxyhexanoic acid level
Homo sapiens, Human Phenotype Ontology gene annotations

The amount of 5-hydroxyhexanoic acid in the urine, normalized for urine concentration, is above the upper limit of normal.

Identifier: HP:0025734
Parent terms: is a Elevated urinary carboxylic acid

Genes with this phenotype in their diseases (3):
- ETFA (electron transfer flavoprotein subunit alpha): multiple acyl-CoA dehydrogenase deficiency (OMIM:231680)
- ETFB (electron transfer flavoprotein subunit beta): multiple acyl-CoA dehydrogenase deficiency (OMIM:231680)
- ETFDH (electron transfer flavoprotein dehydrogenase): multiple acyl-CoA dehydrogenase deficiency (OMIM:231680)
